positive regulation of centriole replication
Homo sapiens, Harmonizome dataset GO Biological Process Annotations 2023

Any process that activates or increases the frequency, rate or extent of centriole replication. (Gene Ontology, GO_0046601)

Link: http://amigo.geneontology.org/amigo/term/GO_0046601
Set type: biological process
Association: gene-biological process associations from curated gene annotations
Measurement: association by literature curation

Genes (9):
SASS6, CEP120, VPS4B, NUP62, PPP1R35, CEP295, PLK4, CPAP, STIL
